Organism: Mus musculus
Source: Gene Ontology annotations
Aspect: biological process
Evidence codes: IDA direct assay; IEA electronic annotation; IGI genetic interaction; ISO sequence orthology

Genes annotated directly (3):
- Dkk1 (dickkopf WNT signaling pathway inhibitor 1): involved in, IEA; ISO
- Sfrp2 (secreted frizzled-related protein 2): acts upstream of or within, IGI with Wnt3a (negatively regulates mesodermal cell fate specification) PMID:17462603
- Mesp1 (mesoderm posterior 1): involved in, IDA PMID:18593560

GO term: negative regulation of mesodermal cell fate specification
Any process that stops, prevents, or reduces the frequency, rate or extent of mesoderm cell fate specification.
Identifier: GO:0042662
Synonyms: down regulation of mesodermal cell fate specification; down-regulation of mesodermal cell fate specification; downregulation of mesodermal cell fate specification; suppression of mesodermal cell fate
Parent terms: is a negative regulation of cell fate specification; is a regulation of mesodermal cell fate specification; is a negative regulation of mesodermal cell differentiation
Regulates: negatively regulates mesodermal cell fate specification
